ABCF3
Homo sapiens, Harmonizome dataset Pathway Commons Protein-Protein Interactions

ATP-binding cassette, sub-family F (GCN20), member 3.  (NCBI Entrez Gene Database, 55324)

Link: http://www.ncbi.nlm.nih.gov/gene/55324
Set type: interacting protein
Association: protein-protein associations from low-throughput or high-throughput protein-protein interaction data
Measurement: association by data aggregation

Genes (714):
ABCF1, ACIN1, ACTB, ACTL6A, ACTR1A, ACTR2, ADNP, AFG2A, AFG2B, AHNAK, AKAP8, ANAPC1, ANAPC2, ANAPC7, ANLN, ANXA11, ANXA7, AP1B1, AP3B1, APBB1IP, API5, AQR, ARAP1, ARCN1, ARF4,
ARF5, ARFGEF2, ARFIP1, ARGLU1, ARHGEF1, ARHGEF2, ARID1A, ATM, ATP6V1B2, ATR, ATRX, AURKA, AURKB, BABAM1, BAZ1A, BCAS2, BCL7C, BCLAF1, BID, BLM, BRD2, BRD4, BRD7, BRD8, BRIX1,
BTAF1, BUB1, BUB1B, BUB3, BZW1, BZW2, CAND1, CAPG, CAPZA1, CARD10, CCNB1, CCNT1, CCT2, CCT3, CCT4, CCT5, CCT6A, CCT7, CCT8, CDC16, CDC20, CDC23, CDC27, CDC5L, CDC73,
CDK1, CDK12, CDK3, CDK9, CDKN2AIP, CHD1L, CHD3, CHD4, CHD7, CHD8, CHEK1, CHERP, CKAP5, CLASP1, CLINT1, CLP1, CNOT1, CNOT10, CNOT12, CNOT3, COPA, COPB1, COPB2, COPG1, COPG2,
COPS3, COPS5, COPS6, CPNE3, CPSF1, CPSF2, CPSF3, CPSF4, CPSF7, CSE1L, CSK, CSTF3, CTNNA1, CTNND1, CTTN, CUL1, CWC15, DCTN1, DCTN2, DDB1, DDX1, DDX17, DDX19A, DDX19B, DDX21,
DDX23, DDX39A, DDX39B, DDX3X, DDX41, DDX42, DDX46, DDX47, DDX5, DDX6, DEPDC7, DHX15, DHX8, DHX9, DIAPH1, DIAPH3, DIDO1, DLEU1, DMAP1, DNAJA1, DNAJC13, DNALI1, DNM1L, DNM2, DOCK1,
DOCK2, DOCK5, DOCK8, DPF2, DRG1, DSP, DTYMK, DYNC1H1, DYNC1LI1, DYNC1LI2, EBNA1BP2, ECT2, EDC4, EEF1A1, EEFSEC, EFTUD2, EHD1, EHD4, EHMT1, EIF2B4, EIF2D, EIF2S1, EIF2S2, EIF2S3, EIF3B,
EIF3E, EIF3G, EIF3H, EIF3I, EIF3L, EIF4A1, EIF4A2, EIF4A3, EIF4G2, EIF5B, ELAVL1, ELF2, ELP1, ENAH, EPB41L3, EPPK1, EPS8L2, ERAL1, ERCC1, ERCC6L, ETF1, ETV6, EWSR1, EXOC1, EXOC2,
EXOC3, EXOC4, EXOC5, EXOC7, EXOSC10, EXOSC6, FAF1, FANCD2, FANCI, FASN, FBXO6, FEN1, FERMT1, FHOD1, FIP1L1, FUBP1, FUS, FYTTD1, G3BP2, GAPDH, GATAD2A, GATAD2B, GCN1, GEMIN4, GEMIN6,
GMPS, GNA14, GNAS, GNB3, GOLGB1, GPS2, GSDME, GSPT1, GTF2I, GTF3C1, GTF3C2, GTF3C3, GTF3C4, GTF3C5, GTPBP1, GTPBP4, GULP1, HAUS7, HBS1L, HDAC1, HDAC2, HDLBP, HELLS, HIC2, HIP1R,
HIRA, HIRIP3, HLTF, HNF4A, HNRNPA0, HNRNPA1, HNRNPA2B1, HNRNPA3, HNRNPAB, HNRNPC, HNRNPD, HNRNPF, HNRNPH1, HNRNPK, HNRNPM, HNRNPR, HNRNPU, HSP90AA1, HSP90AB1, HSP90B1, HSPA12A, HSPA5, HSPA6, HSPA8, HSPB1,
HSPD1, HTATSF1, HUWE1, IK, ILF2, ILF3, ILK, INTS1, INTS12, INTS13, INTS3, INTS6, INTS8, IPO5, IPO7, IPO9, IQGAP1, ITPK1, KANSL1, KDM1A, KHDRBS1, KIF11, KIF21A, KIF27, KIF2C,
KIF4A, KIFBP, KMT2D, KNL1, KPNA1, KPNA2, KPNB1, KTI12, LAMTOR1, LAS1L, LDLRAP1, LENG9, LIMS1, LMNA, LMO7, LRRC1, LRRC40, LRRC47, LRWD1, LUC7L2, MACF1, MAD1L1, MAGED2, MAGEE2, MAP2K2,
MAP2K3, MAP2K4, MAP2K7, MAP7, MARK2, MATR3, MBD3, MDN1, MED12, MED12L, MED16, MED4, MELK, METTL13, MLH1, MLKL, MOCS2, MORF4L1, MORF4L2, MPP2, MRE11, MSH2, MSH6, MTA2, MTA3,
MTREX, MVP, MYBBP1A, MYH9, MYO15B, NACC1, NAT10, NBN, NCAPD2, NCAPG, NCAPH, NCOR1, NCOR2, NDC80, NELFB, NELFCD, NF1, NFIC, NFKB2, NIBAN2, NIPBL, NOA1, NOLC1, NONO, NPM1,
NR2C2, NR2F2, NR2F6, NRF1, NRG1, NSF, NSUN5, NUCLEOLIN, NUDC, NUDT21, NUF2, NUP107, NUP153, NUP155, NUP37, NUP93, OLA1, ORC2, ORC3, OXSR1, PABPC1, PABPN1, PAK1, PAK4, PARP1,
PARP4, PARVA, PARVB, PAXIP1, PBRM1, PCBP1, PCBP2, PCF11, PCNT, PDCD6IP, PDLIM7, PELO, PELP1, PFKM, PFKP, PHGDH, PICALM, PIK3R4, PKN2, PKP3, PLEC, PLK1, PLRG1, PNN, POGZ,
POLD1, POLE, POLR1C, POLR2A, POLR2E, POLR3D, POLR3E, PPFIA1, PPM1D, PPP1CA, PPP2R1A, PPP2R1B, PRCC, PRKAG1, PRKDC, PRP4K, PRPF19, PRPF3, PRPF40A, PRPF6, PRPF8, PSMC1, PSMC2, PSMC3, PSMC4,
PSMC5, PSMC6, PSMD1, PSMD11, PSMD12, PSMD13, PSMD2, PSMD3, PSTPIP2, PTBP1, PTBP2, PTBP3, PUF60, PUM1, PUM2, PURA, PWP1, RACGAP1, RAD18, RAD21, RAD50, RAE1, RALY, RANBP2, RANGAP1,
RAVER1, RBBP4, RBBP5, RBBP7, RBM10, RBM14, RBM15, RBM17, RBM39, RBM4, RBM45, RBM7, RBMX, RCOR1, RFC2, RFC3, RFC4, RFC5, RFX1, RFX5, RIF1, RING1, RIOK1, RNF130, RNF17,
RNF2, RNF32-DT, ROCK2, RPL12, RPL13, RPL19, RPL22, RPL23A, RPL24, RPL3, RPL31, RPL36, RPL4, RPL7A, RPL8, RPLP0, RPS13, RPS14, RPS18, RPS19, RPS25, RPS3, RPS6KA4, RPS6KB2, RTCB,
RUVBL1, RUVBL2, RXRB, SART1, SCAF8, SCRIB, SCYL2, SEC23A, SEC23B, SEC24C, SEC31B, SEH1L, SENP3, SEPTIN7, SEPTIN9, SETX, SF3A1, SF3A2, SF3A3, SF3B1, SF3B2, SF3B3, SF3B4, SFI1, SFPQ,
SHC1, SHOC2, SHROOM3, SIN3A, SLC35E1, SMARCA2, SMARCA5, SMARCAD1, SMARCB1, SMARCC1, SMARCC2, SMARCD1, SMARCE1, SMC1A, SMC2, SMC3, SMC4, SMCHD1, SMN2, SNAPC4, SND1, SNRNP200, SNRNP40, SNRNP70, SNRPA,
SNRPA1, SNRPB2, SNRPD1, SNRPD3, SNRPE, SNUPN, SNW1, SNX12, SNX2, SPEN, SPP1, SPTAN1, SPTBN1, SQSTM1, SREK1, SRP19, SRP54, SRP68, SRP72, SRRM1, SRRM2, SRSF1, SRSF11, SRSF2, SRSF3,
SRSF4, SRSF5, SRSF6, SRSF7, SSUH2, STAB1, STAG1, STAG2, STAT3, STK24, SUGT1, SUMO1, SUMO2, SUPT16H, SUPV3L1, SYMPK, SYNCRIP, TAF12, TAF15, TAF5L, TAF9, TANC2, TAOK1, TARDBP, TBL1XR1,
TBPL1, TCP1, THAP1, THOC1, THOC2, THRAP3, TIAL1, TLN1, TLN2, TMOD3, TMPO, TNFAIP2, TNPO1, TOE1, TOX4, TPR, TPX2, TRAP1, TRIM21, TRIM27, TRIM28, TRIP12, TRIP13, TRMT1L, TRRAP,
TRUB1, TSG101, TTK, TUBA1C, TUBA3E, TUBA4A, TUBB, TUBB1, TUBB3, TUBB4B, TUBG1, TUBGCP2, TUBGCP3, TUBGCP4, TUFM, TWF1, U2AF1, U2AF2, U2SURP, UBA5, UBC, UBE2M, UBE2N, UBE2Q1, UBE2S,
UBL4A, UBN1, UCHL5, UMPS, UNC45A, UPF1, UPF2, USO1, USP10, USP24, USP39, USP48, VASP, VIM, VPS33A, VPS33B, VPS36, VPS51, VRK1, WAPL, WDR18, WDR33, WDR5, WIZ, WRNIP1,
XPO5, XPO6, XRCC6, XRN2, YBX3, YEATS4, YLPM1, YTHDC2, YWHAE, YY1, ZBTB7C, ZC3HC1, ZNF326, ZNF638
